# Andermann syndrome

Organism: Homo sapiens
Source: Enrichr library Rare Diseases AutoRIF ARCHS4 Predictions
Set type: genes associated with a disease
Resource: https://amp.pharm.mssm.edu/geneshot/

Genes (200):
AC007365.4, AC073657.1, ADD2, AFDN, AGO3, AGPAT4, AKT3, AMER2, ANKRD11, ANO8, APC2, ARHGAP21, ARHGAP33, ARHGEF9, ARID1A, ARL10, ATCAY, AUTS2, B3GAT1, BASP1, BCL11A, BICD1, BOD1L1, CACNA1E, CACNG7,
CADM4, CAMKV, CASTOR3P, CDH4, CDK5R1, CDON, CELF5, CEP89, CHD7, CLIP3, CNIH2, CNTNAP2, CORO2B, CPT1C, CRB2, CSRP2, CTD-2218G20.1, CTNND2, CTXN1, DCC, DCLK1, DCLK2, DDAH2, DPYSL3, DPYSL4,
DPYSL5, DRAXIN, DRD4, DTX3, EFS, ELAVL3, ELAVL4, EMX2, EOMES, EPHB2, FAM171A2, FAM90A2P, FEZF2, FGFBP3, FIMP1, FNTA, FOXG1, FYN, FZD3, GAL3ST4, GAP43, GAREM2, GDF11, GLI3, GPC2,
GPM6A, GPR153, GPSM1, GRIA1, GTF2IP1, HDC, HECW1, HNRNPA1P40, IGF2BP2, IGSF21, ISLR2, KALRN, KCNQ3, KIAA0408, KIAA1549, KIF1B, KIF21B, KIF3A, KIF5C, KLF7, KLHDC8A, KMT2A, LHFPL4, LHX2, LHX5,
LRRC4B, LRRC55, MAB21L3, MAP1B, MAP2, MAP4K4, MAP6, MARCKSL1, MEIS3, MEX3A, MYT1, MYT1L, NACAD, NAV1, NCAM1, NEDD4L, NFASC, NFIA, NFIB, NHLH1, NICOL1, NKAIN1, NKAIN4, NKTR, NLGN2,
NSD2, NSD3, NTRK3, OGA, PAFAH1B1, PBRM1, PCBP4, PGAP1, PGM5P2, PHF21B, PHIP, PLEKHG2, PNISR, POU3F3, PRDM16, PTPRD, RASAL2, RBFOX2, RBM25, RCOR2, RGMA, RND2, RP11-325O24.5, RP11-382A20.3, RPL17P25,
RPS15AP38, RS1, RSF1, RTF1, RUFY3, RUNX1T1, SBF2, SBK1, SEPTIN3, SLC4A5, SLC4A8, SLIT1, SOX1, SOX11, SOX12, SOX21, SOX5, SRGAP3, SRRM4, SSBP3, ST8SIA2, STMN2, STMN3, SYT11, TCAF1,
TENM4, THSD7A, TNRC6A, TNRC6C, TP53BP1, TSPAN18, TSPAN5, TTC3, TUBA1A, TUBB2B, UBE2R2, UCHL1, UNCX, USP49, VANGL2, VN1R110P, YLPM1, ZC3H12C, ZFHX4, ZFTA, ZIC1, ZNF428, ZNF608, ZNF618, ZSCAN18
